Organism: Canis lupus familiaris
Source: Gene Ontology annotations
Aspect: biological process
Evidence codes: IEA electronic annotation

Genes annotated directly (1):
- NFKBIZ (NFKB inhibitor zeta): involved in, IEA

GO term: response to cisplatin
Any process that results in a change in state or activity of a cell or an organism (in terms of movement, secretion, enzyme production, gene expression, etc.) as a result of a cisplatin stimulus.
Identifier: GO:0072718
Parent terms: is a response to chemical
